Gene set: Postsubiculum, layer 3
Species: Mus musculus
Database: Enrichr library Allen Brain Atlas
Set type: genes expressed above or below the brain average in a brain structure
Resource: http://www.brain-map.org/

Up-regulated or higher (301):
Grp, Abcb4, Abcb6, Abra, Abraxas1, ACSM2A, Adamts4, Adgra1, Afap1, Airim, Akap3, Aldh1b1, Amhr2, Ankrd53, Antxr1, Arhgap25, Arhgap26, Arhgap28, Arl13a, Asap1, Atf7, Atp12a, Atp7a, Atp8b2, B3galt2,
Bcl11a, Bmp3, Bmper, Bpifa2, Bpifb2, Brd9, Btg2, C17ORF89, C8ORF34, C8ORF46, Cbr3, Cc2d1b, Cckbr, Ccl24, Ccn1, Ccn2, Ccnd3, Cd34, Cdc25c, Cdh1, Cdh11, Cdh18, Cdh20, Cdkn1a, Cds1,
Cercam, Chl1, Chrd, Chrna5, Clstn2, Cnot7, Cntn3, Col23a1, Col5a1, Cort, Cplx3, Creb5, Crhbp, Csf1r, Ctsw, Cyb561, CYP2F1, Dhh, Dkk3, Dll4, Dmrt2, Doc2a, Dok5, Dsc3, Dsg2,
Dtwd1, Dusp3, E2f1, Echdc2, Efhd2, Efr3a, Ei24, Elf1, Elfn1, Elovl7, Emx1, Hlf, Erbin, Erf, Etfa, Ets2, Etv5, Fam72a, Fam98a, Fbln1, Fbln2, Fbn2, Fbxl16, Fbxl5, Fezf2,
Fgd5, Fn1, Fos, Gadd45b, Gale, Galnt9, Gata3, Gdf7, Gli3, Gng12, Gpd2, Gpr161, Gpr82, Gps2, Gxylt2, H1f6, Hdgf, Hdhd5, Hic1, HIST2H2BF, Hoxc10, Hoxd13, Hrh1, Hsd11b2, Hsd17b6,
Id2, Ier5, Igfbp4, Igsf21, Igsf9b, Il18r1, Il1f10, Il20rb, Inhbe, Itga5, Itgb7, Kcnd1, Khdrbs3, KIAA1107, KIAA1217, Kif20a, Klf4, Krt36, Lct, Ldb2, Lipm, Llph, LOC102723903, Lrrc19, Lsm11,
Lyg1, Man1c1, Mfsd2b, Mgam, Mical2, Midn, Mmp16, Mmp17, Mphosph6, Mrpl1, Msr1, Msrb2, Mybl1, Myh4, Myl2, Ncald, Ndst3, Ndst4, Net1, Neurod6, Nfix, Nr2f1, Nr3c1, Nr3c2, Nr4a1,
Nr4a2, Nrk, Nrp1, Nudt4, Opn1sw, Oprd1, Id3, Or4d5, Or5ar1, Parvg, Pcdha12, Pcdha9, Pcdhb4, Pcsk5, Pde1a, Pde3b, Pdlim1, Pgm2, Pilrb1, Pitx3, Pkhd1l1, Pknox2, Pla2g3, Ccn3, Plxna3,
Pop4, Pou4f2, Ppid, Prpf4, Prrg4, Prss12, Cap1, Psd3, Rab26, Rag1, Rai14, Rbbp4, Rbm18, Rdm1, Rell1, Rem1, Rgn, Rgs12, Rhbg, Rock2, Rpgrip1, Rpp25, Rprm, Rxfp1, Rxrg,
SAA2-SAA4, Satb1, Satb2, Scn2a, Sdk2, Septin7, Serpini1, Setd4, Sinhcaf, Six5, Six6, Slamf1, Slamf6, Slc14a2, Slc17a3, Slc1a2, Slc24a1, Slc25a47, Slc39a11, Slc60a1, Slc8a1, Soat2, Sobp, Spib, Spint1,
Srp68, Sstr4, Stac2, Stc2, Sulf2, Syce2, Tbc1d24, Tbr1, Tceal9, Tcf4, Tdrd1, Tekt5, Thbs4, Tle1, Tle3, Tle4, Tmem160, Tmem200a, Tmem236, Tmem240, Tmem44, Tmem82, Tnfsf15, Tnrc6b, Tox,
Trdmt1, Trhde, Trib1, Trib2, Trim59, Trim65, Trmt9b, Trpc4, Ttc9b, Tube1, Twf2, Ube2w, Usp2, Usp36, Vopp1, Wdr11, Wnt10a, Wnt5b, Xrcc3, Zbtb16, Zbtb33, Zfp74, Zkscan17, Zmat4, Zranb3,
Zscan10

Down-regulated or lower (300):
Abcc12, Actl6a, Actr5, Adad2, Adam28, Adamts12, Adamts18, Adgrf5, Agrn, Akr1b10, Akr1d1, Alkbh1, Alkbh3, Ankfn1, Ankrd2, Ankrd6, Ascc2, Atg9b, Atp11a, Avpr2, Bbox1, Bbs7, Bcl2, Bcl2l12, Birc5,
Bloc1s1, Bmx, C16ORF54, C1ql4, C22ORF23, C2ORF42, C2ORF68, C9ORF85, Cacng4, Calr3, Capza1, Card9, Cbln4, Cd5l, Cdh4, Cdr2, Cnga2, Cntln, Col15a1, Col2a1, Col6a6, Col9a1, Col9a2, Cpne1, Creb3l1,
Crybg2, Cst8, Cul7, Cxcl10, Cxcl3, Dach2, Dcaf10, Dck, Dct, Ddx60, Dennd1b, Dennd2c, Dera, Derl3, Dhrs13, Dnajb4, Dnajc1, Dnajc25, Dnmt3b, Dpm3, Dram1, Drc10, DYNLT1, Ece2, Eif2b3,
Eif3f, Elof1, Emilin3, Enox2, Etfdh, Evx1, Exog, Fam170b, Fam20c, Fastkd2, Fat1, Fbxl4, Fcf1, Fggy, Fhad1, Fhdc1, Fmnl3, Ftmt, G6pdx, Galnt1, Garin5a, Gas2l1, Gimap4, Gja8, Gkap1,
Glo1, Gnb3, Gpc3, Gpc5, Gpr107, Gpr153, Gpr75, Grb10, Grem1, Grhl2, Gstm2, Gtf3c5, Gys1, Haus8, Hebp2, Hlcs, Hlx, Hmga1, Hoxb6, Hpcal1, Idh2, Ifit1, Insl5, Isoc1, Itga10,
Itgb1bp1, Itpkb, Jkamp, Kbtbd3, Kcng2, Kdm5d, Kera, Kif3a, Klhdc8b, Klhl29, Kpna7, Krtcap2, Lgals8, LGALS9B, Lgr5, Lin9, Lmcd1, Lmx1b, LOC101929469, Lrch1, Lrrc27, Lrrc43, Lsm10, Lsm3, Mbip,
Mcm9, Megf11, Mesd, Micall2, Mid1, Mip, Mmp15, Mmp7, Mpnd, Mpzl3, Mreg, Mrpl19, Mrps23, Mrps25, Msln, Musk, Mycbpap, Myo3b, Nat10, NAT6, Ndufaf1, Nfatc1, Nhlh2, Nhs, Noc3l,
Myc, Notch4, Nrip2, Nsrp1, Nt5dc1, Nubp2, Nucb1, Nudt1, Nutf2, Odf2l, Olig3, Ostc, P2ry14, Pappa2, Pcdha7, Pcsk6, Pde8a, Pdk4, Peg10, Pigf, Phox2a, Pik3ap1, Pkd2l2, Pld5, Plekhm3,
Plg, Plk3, Plpp4, Polr3e, Polr3k, Ppfia1, Ppih, Qtgal, Rab37, Rab44, Radil, Rag2, Rala, Ralb, Ranbp17, Rassf2, Rfxank, Rhbdf2, Riok1, Rnase6, Rpp21, Rpp30, Rps6ka6, Rtl3, Rtn4ip1,
Saxo4, Scpep1, Scrib, Sema3d, Sfrp2, Sh2d1b1, Siglece, Skic3, Slc1a6, Slc25a25, Slc35d2, Slc38a10, Slc38a7, Lat2, Smpd2, Snx20, Sparc, Spata7, Spef1, Spmap2, Spryd4, Srd5a3, SULT1C3, Tada2b, Tafa5,
Tapbp, Tapbpl, Tas2r138, TAS2R16, TAS2R60, Tbc1d10c, Tbx2, Tbxas1, Tektl1, Polk, Tfpi, Tgfbr2, Timcc, Timm23, Timp3, Tjp3, Tle2, Tm9sf4, Tmcc2, Tmed3, Tmem106c, Tmem171, TNFRSF10A, Tnn, Tonsl,
Tpcn2, Trip11, Ttc21a, Txndc5, Tyw3, Ube2t, Ublcp1, Ufsp1, Unc5cl, Upk1b, Usp8, Vwa3a, Wwp2, Xirp2, Xpc, Zbtb49, Zbtb7c, Zfand2a, Zfp217, Zfp462, Zfp503, Zfp521, Zfp618, Zmpste24, ZNF707
